Organism: Homo sapiens
Source: Enrichr library TISSUES Curated 2025
Set type: genes or proteins expressed in a tissue or cell type
Resource: https://tissues.jensenlab.org/Search

Genes (908):
TIMM10B BRD3 NIN PROC LYPLA1 HSPH1 NBR1 IL23R FN1 KIT PLAGL2 MRPL1 SLC3A2 RNF10 PTPRG SOSTDC1 HRH4 KARS1 PZP TSPAN33 ADTRP SERPINA10 UQCR10 ITGA1 DOCK10
C1D GGA3 ZFYVE21 MRPL20 NIPSNAP3A RSL24D1 GALNT12 LRG1 SMC1A PGAP1 APIP CACNA2D1 TMEM131 MTFR1 LILRB5 ZNF33A ZNF253 MRPS27 PLXNB1 BBIP1 PSMC1 RIDA PLAC8 CISD1 SHMT1
PCYOX1 BCHE SLC39A14 ROMO1 EIF4A3 MRPS30 CFHR1 ARHGAP19 AHI1 IL6ST B3GNT2 SCRIB JAG1 RBM10 TATDN2 PGLYRP1 CP UFM1 APOH APCS BMS1 HSPG2 TTR IL15 STK4
ACAP1 FPR2 RUBCN ATRN APPBP2 MYLIP RRM1 METAP1 PLXDC2 MFAP4 EXOC1 FREM2 ITGB2 MSX2 STIL MDK RARA OSTN HMGN1 DHX34 LIPG TIMP1 CPB2 SSX3 URB2
CNTN1 ASXL2 NXT2 LPIN1 TSR3 NUSAP1 MERTK JOSD1 C4BPB ARHGAP4 ITIH2 ZNG1A SERPINB9 TRAM2 PIEZO1 DEFB1 FSTL1 TNIP1 MAD2L1 SNX17 PNPLA8 CNTN2 CETP NOLC1 DGKD
TMEM94 TXNDC9 HIGD1A ARHGEF7 MPST CCND2 PSMD6 ERAP2 HPX FGB CSPP1 FDPS MZF1 ZNF24 MBTPS1 HYOU1 EDEM1 C1RL FCHSD2 JKAMP TBC1D5 MORF4L2 PSG6 GRN IDNK
ARHGAP25 CFL2 BAD ZC3H3 SERPINF1 ACAP2 TMED5 FGL2 CTSD NECTIN1 A1BG HNRNPA1 ORAI1 ATP13A1 IPO5 CFI VCAM1 ZSCAN9 USP32 ALCAM SAA4 PTGDS AKR1C3 SERPINA4 ZNF592
ASAP1 DDOST SERPINA7 DPEP2 ECI2 UBE3C SLC9A7 C1R JAML GRB10 CLTRN GLMN ICOSLG TDRD9 FCGBP NUP160 CENPN SETDB1 SELL CD163 EAF1 TTC9 ADGRL4 LPIN2 SF3B3
EFTUD2 NCOA6 AGXT SPARCL1 SHBG STARD8 TAGLN2 DIRAS3 RAB21 PPIE CCN6 VENTX AHSG ACKR1 EMC2 MRPL24 PRDX5 PTPRJ SP2 MAD2L1BP TTF2 APOL1 SPTSSA RRAD MLC1
GTF3C3 ICAM2 CLINT1 OCEL1 ABRAXAS2 PPIP5K1 IL33R LCN2 CBX3 CHAMP1 SELENOP TUT4 PTN NPIPB3 CREBL2 IQGAP1 APOD MIA3 PLTP ARL6IP5 GXYLT1 NEDD4 TNN RHAG NUP188
SEC24C DGCR2 PTPRM PICALM THBS1 ASGR2 SLC14A1 DCPS TCN1 ADGRF5 BZW2 RAB3GAP1 RUVBL1 LARS2 MTFP1 PARP11 GUSB TNXB L1CAM KCTD2 CTR9 APOA2 VSTM1 DIP2A SIRPB1
CHMP5 LYPLAL1 SLC38A1 RRP1B SEPTIN2 RBBP4 LGALS3BP PSMA1 LAMC1 IGFBP5 SLK DENND4A EIF4H SCAP C5 NUP62CL F5 APP LMBRD1 TTLL4 RIC1 BORA COA7 DBH PUM1
DMAC2 ZNF516 EIF3E LIPF NCKIPSD SDHAF3 KLHL3 CDH13 DLGAP5 ORM1 BRD2 KANK1 RHCE C4A SUV39H2 UBE4A LAPTM4A PCLAF RRS1 TLX2 EAPP SCAMP1 C1S HYAL3 KRR1
REV3L ESCO1 TRIP12 SUMO2 FXYD5 PRDX3 DCLRE1A PPARG EVI2B NDFIP2 SUSD2 WWP2 CD34 NABP1 PTPRZ1 ZNF142 SEC61A1 JADE2 R3HDM1 MED12 CCL14 ITGB1 ZNF256 KERA TLR1
BNIP3L SERPINC1 HBA2 VAMP4 DPH6 GTF3C2 VNN1 UPF1 C4BPA HERC3 HCK CDC23 HEMGN QSOX1 ARHGEF6 AMZ2 LIMS1 BOP1 F12 YBX1 EFR3A ETV3 NRAS CCL8 TNNC1
EXOSC7 WASF1 MDGA1 PHF3 SPANXA2 EN2 ESPL1 NRCAM PSMA3 BCKDHA KIAA0232 UBAP2L MLEC ICE2 STK39 FCN2 ACSL6 HNRNPC ZFR CD302 TMEM139 LDHA ADAMDEC1 EPOR PGLYRP2
RABEPK FETUB EIF4A1 PTGES2 LAMP1 RHD KAT6B LUM ARL6IP1 SYT12 FOXO4 BCAM BBX DHX38 GPN3 KDM3B MYADM DPP4 PYDC1 ROBO4 SCARF1 IQCB1 ADAMTSL4 HHEX UBE2B
SULT1B1 GAA DHCR24 PTP4A2 LARP4 ITIH3 FMNL1 DNA2 LOC102723996 ZDHHC17 CCT5 VGLL4 FLII GSX1 CLU PMPCA BTBD8 H6PD SELENOF MTERF2 UBE3D IP6K1 GINS1 C4B CHMP1A
ARHGAP15 ZNF257 RUVBL2 PSME4 COL6A3 MYDGF ANGPTL3 APOF FAM53B EIF2AK1 CREBZF RPS29 CDKN2D POLR2L PPP2R5D UBE2D1 TRIM14 TRPM2 RPL7 IGFBP3 SIGLEC12 NMI NUP93 PXDN LPAR4
DUSP16 OGDH ARL11 XG ZNF160 CPA4 DEDD TOMM20 BZW1 STOM AP2M1 CPQ TOMM6 MYOT HABP2 GPD1L SERPINA5 SERTAD2 TTLL12 NCAPD2 MS4A3 ANXA2R PROS1 FLT3 SERPING1
TARM1 GIT2 LAMB1 SUPT6H PPM1F JAG2 HEG1 F13A1 SPAM1 RSRC1 MINPP1 MEX3C GINM1 SERPINF2 DSG2 HMGXB3 SP8 NDUFA2 ITIH4 ERCC5 NPM1 CSF1R UTP14C PLPPR2 TIMM17A
ASMTL RASSF2 TRNT1 EIF4A2 SIGLEC9 CLCN6 F13B TFRC EMC1 NUP35 POMP KMT2B MANBAL SCRN1 VTN DUSP13A HOXA9 FPR1 RNF144A RIMS3 KIAA0040 UBE2V2 CFB SEMA4B MED30
SPNS1 GLYATL2 JCHAIN ENTPD5 NOTCH4 IL11 MRPL35 GNAS DOCK2 CSTA ITGB3BP ITGB4 RAD21 HBA1 FCRL3 PCNA GKN1 TUBA1C CNTN4 AFM LIPT1 OPTC IFT46 CKAP5 PRR13
KLRG1 SNX19 APEX1 SELENOT ACE CLEC12A C8B LYVE1 NCAPD3 GNPDA1 FCN3 VASN TSC1 POFUT1 CLEC3B DLC1 ABCC5 CLTC GOLM1 MRPL19 HSD17B2 MPO CCDC14 CDH5 FXYD2
RPUSD3 PSG4 NCSTN HMGN5 AVL9 TM9SF4 HDAC10 CHEK1 SUB1 MAGED1 SERPIND1 DNAAF2 MORC3 PAMR1 CEPT1 PON1 B2M USP45 TSFM MMRN1 PSMD5 RABL3 MESD LAMA2 C8A
RANGRF PDCD11 KDM5D APMAP ICAM3 IST1 PPIL4 POC5 ITGA2B SPCS2 NTHL1 EEF1G TNFRSF18 CTSL ASAH1 WAPL RGPD1 ACAD10 CHL1 AGAP2 CHST7 PTDSS1 NKX1-2 KAT6A PLPPR3
IGFALS ANGPTL6 LAMP2 GATA1 PUM3 P2RY14 MFN2 PPP2R5C UQCRC1 MELK CFP GPLD1 PDXDC1 APOB NCAM1 PSMA7 OSTF1 TNFSF11 SPG21 MACROH2A1 CD109 SEPSECS CYRIB NRP1 SIRPA
SPIDR HLCS ZNF326 TYMS MBL2 NCAPG CSPG4 TMEM242 IL1RN ORM2 ADCY7 HGFAC SERPINA3 ANGPT1 USP8 NEO1 CR1L SART3 CNDP1 MAFB MAGEA3 NTRK2 CCNL2 ARL17B ARF4
LCOR FLT4 REV1 WDR43 ITGB3 THOC1 EPRS1 AOC3 CTDSPL2 WWP1 SINHCAF C1QA ADD2 MYEF2 RFTN1 TMEM41B CCNL1 TBCB ECM1 FGA DAZAP2 BCLAF1 WTAP SLC48A1 VNN2
DVL3 APOM VWF MAN2A1 USP6NL CDC123 FHL2 PIGR LTF LAS1L ICAM1 CCNH SHH MTRES1 YWHAZ POSTN ITSN1 NUP205 NHEJ1 PPP2R3C BACE2 DEPDC7 SH3BGRL KLHDC10 GDNF
CD164 GYPE CXCL11 HERPUD1 RBM34 LRRC14 SMG7 FCAR POLD3 PVR IFT25 CDH6 TAS2R14 SDHD GLRX3 SUZ12 UBXN4 CUL7 LPGAT1 ATAD5 LANCL1 BLTP2 MCM7 PTPRF KLKB1
ESRP1 GFI1 SEPTIN8 KTN1 CEACAM1 OSER1 MAP3K4 JAM2 CEP57 SERPINB10 REPS1 RCOR1 POLR2J PDLIM4 MED24 TFPI AKR1C1 RNASE4 MMRN2 CPSF7 AZGP1 JADE3 PHF21A PRIM1 CFH
TAL1 NKX1-1 HLA-DMB CDADC1 TM4SF1 TGFB1 TOPBP1 ABLIM1 TF UGT2B10 APEX2 ZNF189 ARV1 LCAT ACAN F8 BMX PHYHIP SERPINA6 ADGRG6 LTN1 TLX1 A2M CXCL10 ARMCX3
LDLR ITSN2 DELE1 PPWD1 ITIH1 DMAP1 TPMT HBG2 NEK1 CNTN3 WASHC5 SOD3 ZNF224 SMIM13 LTC4S HNRNPF MEGF8 ADAMTS13 PON3 SRSF2 CMTR1 CWC27 SUSD6 MLLT11 HSD17B11
SERPINB4 ENPEP SLC35D1 SRP9 IFI16 CD44 PLXND1 FAT2 HELZ PHF6 CPNE2 DEFA4 GCSAML AMBP RPL35A IDI1 ARHGAP45 IKZF1 MARCO SEPTIN6 KNTC1 SERPINA1 CPNE9 NCAPH ATP6V1C1
PTPRS C3 DSC3 MBIP KPNA2 PARP4 SAFB2 FGFR1 LAPTM5 KNG1 APOC4 MASP1 SMAP1 CDHR5 E2F3 GANAB ANKS1A ZNF16 XRCC4 LSM5 KIF14 CCT8 ADAM9 KEAP1 IHH
IKBKE LEPROT FAM120A ANPEP OLFM1 RPE FGG ARHGAP11A

Gene list: BONE MARROW
